Renal interstitial foam cells
Homo sapiens, Human Phenotype Ontology gene annotations

Accumulation of foam cells (FC) in the interstitium of the kidney. Renal FCs display phenotypic characteristics of macrophages and belong to the monocyte/macrophage lineage. Histologically, renal FCs are characterized by round cells with small nuclei and an abundant PAS-positive cytoplasm with lipid-containing vacuoles.

Identifier: HP:0032582
Parent terms: is a Foam cells; is a Abnormal renal interstitial morphology

Genes with this phenotype in their diseases (1):
- LAMB2 (laminin subunit beta 2): LAMB2-related infantile-onset nephrotic syndrome (OMIM:614199, 1/5)
